Organism: Homo sapiens
Source: GenCC gene-disease validity submissions

Genes (1):
- MAGI2 (membrane associated guanylate kinase, WW and PDZ domain containing 2): limited (autosomal recessive, Ambry Genetics); strong (autosomal recessive, Labcorp Genetics (formerly Invitae)) PMID:25108225 PMID:25271328; strong (autosomal recessive, PanelApp Australia) PMID:25108225 PMID:25271328

Disease: nephrotic syndrome 15
Identifier: MONDO:0033262
